Organism: Homo sapiens
Source: Enrichr library PheWeb 2019
Set type: genes mapped to variants associated with a trait
Resource: http://pheweb.sph.umich.edu/

Genes (34):
EDA, MBP, ITIH5, ZNF777, PRKCH, EIF2B5, TRIML1, PITPNC1, SPRY2, CFAP144, ABRA, RP11-47I22.4, LRRC49, MLPH, ARID5B, ZNF521, TENM3, ARID1B, NFYC, ADARB2, ZNF746, TLK2, STEAP1, FBXO15, LPP,
NRP1, ADGRA1, NEUROG3, TAFA5, SMNDC1, RHOG, MMUT, ARRDC4, DRD1

Gene set: Cellulitis and abscess of leg, except foot
